# Endothelial cell, Coronary artery

Organism: Mus musculus
Source: CellMarker 2.0
Tissue: Coronary artery
Condition: normal

Marker genes (3):
- Fabp4-Cre: experiment (PMID 32921258)
- Aplnr-CreER: experiment (PMID 32921258)
- Apelin-nLacZ: experiment (PMID 32921258)

Cell Ontology: CL:0000115
Papers: Sox17 Controls Emergence and Remodeling of Nestin-Expressing Coronary Vessels. Circulation research 2020 (PMID 32921258)
